Organism: Homo sapiens
Source: miEAA, GO Annotations indirect mature

microRNAs (99):
hsa-miR-548l hsa-miR-7159-5p hsa-miR-125b-5p hsa-miR-4732-3p hsa-miR-505-3p hsa-miR-4323 hsa-miR-29c-3p hsa-miR-4324 hsa-miR-4676-3p hsa-miR-302c-3p hsa-miR-29a-3p hsa-miR-125a-5p hsa-miR-21-5p hsa-miR-4668-5p hsa-miR-548c-3p hsa-miR-4683 hsa-miR-3609 hsa-miR-106b-5p hsa-miR-29b-3p hsa-miR-892c-3p hsa-miR-4802-3p hsa-miR-7844-5p hsa-miR-6083 hsa-miR-378i hsa-miR-548n
hsa-miR-4251 hsa-miR-362-3p hsa-miR-4434 hsa-miR-676-5p hsa-miR-4690-5p hsa-miR-5703 hsa-miR-138-2-3p hsa-miR-6769a-3p hsa-miR-494-3p hsa-miR-3617-5p hsa-miR-302d-3p hsa-miR-124-3p hsa-miR-378b hsa-miR-410-3p hsa-miR-9-3p hsa-miR-378h hsa-miR-4638-3p hsa-miR-670-5p hsa-miR-620 hsa-miR-520c-3p hsa-miR-372-3p hsa-miR-7847-3p hsa-miR-20a-5p hsa-miR-378d hsa-miR-302e
hsa-miR-1270 hsa-miR-9-5p hsa-miR-520a-3p hsa-miR-302a-3p hsa-miR-4660 hsa-miR-520b-3p hsa-miR-4516 hsa-miR-190a-3p hsa-miR-646 hsa-miR-641 hsa-miR-302b-3p hsa-miR-335-5p hsa-miR-520e-3p hsa-miR-105-5p hsa-miR-142-5p hsa-miR-3943 hsa-miR-7853-5p hsa-miR-4752 hsa-miR-17-5p hsa-miR-539-5p hsa-miR-526b-3p hsa-miR-519d-3p hsa-miR-4796-3p hsa-miR-378f hsa-miR-562
hsa-miR-520d-3p hsa-miR-20b-5p hsa-miR-4319 hsa-miR-5590-3p hsa-miR-378a-3p hsa-miR-6835-3p hsa-miR-548ah-5p hsa-miR-422a hsa-miR-345-3p hsa-miR-378c hsa-miR-4422 hsa-miR-329-3p hsa-miR-452-5p hsa-miR-4693-5p hsa-miR-106a-5p hsa-miR-6833-5p hsa-miR-4719 hsa-miR-378e hsa-miR-93-5p hsa-miR-4531 hsa-miR-421 hsa-miR-373-3p hsa-miR-302a-5p hsa-miR-4742-5p

microRNA set: negative regulation of amniotic stem cell differentiation (GO:2000798)
